# thick zygomatic arch

Organism: Mus musculus
Source: Mouse Genome Informatics, Mammalian Phenotype annotations of single-gene genotypes

increased thickness of the bony arch that, in vertebrates, extends along the side or front of the skull beneath the eye socket and is formed by the temporal process of the zygomatic bone and the zygomatic process of the temporal bone

Genes whose perturbation gives this phenotype (2):
- Far (first arch): Far/Far PMID:7440954
- Kl (klotho): Kl<ecalc1>/Kl<ecalc1> PMID:25860694; Kl<ecalc2>/Kl<ecalc2> PMID:25860694

Identifier: MP:0030376
Synonyms: increased zygomatic arch thickness; thick malar arch; thick zygoma; thickened zygomatic arch
Parent terms: is a abnormal zygomatic arch morphology; is a thick neurocranium
